Factor: NRF1 (nuclear respiratory factor 1)
Organism: Homo sapiens
Source: GTRD 20.06 (part 4 of 6)
Method: at least one ChIP-seq meta-cluster of the factor in the promoter, -1000 to +100 bp from the transcription start site

Bound genes, continued:
AL627171.1, MRPS34, LINC02644, PHF12, FBXO22, MREG, MYNN, TMEM101, RPS24, TJAP1, AC006504.7, LNPK, AL157904.1, LINC01273, AC092944.1, SEMA6B, DYNC2I1, SAMD5, FNDC11, IRAK2, SMG9, MDFI, SRRM3, CFAP52, AP000547.3,
ENSG00000200084, DCP1B, LSM1, ATG16L1, DHRS7, ZNF43, TMCC2, AP002478.2, MPST, ZNF653, NDUFV2, SOSTDC1, DAPP1, ENSG00000250061, DGUOK, ENSG00000260742, PIK3R1, ACAT1, ENSG00000251508, ATG7, LRP3, GRIPAP1, ENSG00000268173, ENSG00000280734, PGBD4,
ENSG00000274884, FAM193A, HMG20B, GABRD, PTH2R, ZBED1, TRERF1, LEMD1, CWF19L2, ENSG00000259319, ENSG00000228015, PRPF39-DT, DNAJA2-DT, ENSG00000213250, PIM2, ENSG00000268870, PLIN4, ANP32B, C10orf67, ENSG00000225173, MAPK3, ANKRD34B, PWWP3A, PARP4, ENSG00000223653,
TRIQK, ENSG00000186448, HLA-F-AS1, MAOA, MBD3L1, GOLPH3, ARL2-SNX15, LINC02762, PREB, RPA3, THEM4, CMAS, PRC1, ADGRG1, ABL2, PCED1A, TSR1, FARSA, NEK2, AL139383.1, H3C7, PARVB, ANAPC1, UBE3D, TIMM50,
RANGRF, CDC42EP3, CFAP53, RPL10A, SERINC1, C10orf143, RRAGB, SURF2, RPL21P119, EXOC3, AC022762.1, CSRP1-AS1, ZFYVE9, CELF4, SYNM, RALGDS, SOCS2, ENSG00000275693, SYNJ2BP, DGCR8, VPS45, ENSG00000282206, ZNF799, AC008764.6, SAP18,
SMC6, SLC66A3, COX6C, ENSG00000255198, AC110285.4, SEZ6, LCN2, ZNF765, PRKCZ, DNASE2, ENSG00000266673, ENSG00000266885, RNA5SP158, FAM50A, GP1BB, PARP10, DYSF, ENSG00000260018, EPHA6, KLF7, TRIM46, CZIB-DT, FBXL12, POLR3H, PRKRIP1,
NUP50, PGAP2, RNF31, CD83, TMEM39A, SLC16A3, ZNF394, PPIC, TAOK1, RBM34, AL118522.1, NOS3, DLG2, ENSG00000224086, ZNF837, JADE2, PDS5B, ACVR2B, RCHY1, INKA2-AS1, ANO7, ENSG00000225979, THBS1, SLC18A2-AS1, RMDN3,
NSRP1, DYRK1B, SIGMAR1, EBPL, SLC30A4, HOXC10, CRIM1-DT, TNNI3, ENSG00000260641, TENM3, MATCAP1, FAM110B, SLC52A2, PHF13, CSRP2, NME1-NME2, ENSG00000258469, DNM3, CHMP5, GPD1L, PRKD3, ENSG00000216775, KDELR1, P3H1, COX5B,
HDHD5, SLC22A11, CACNA2D2, PELI1, EHD2, GAS2L3, DUS4L, TIGD6, ATP6V0E2, RSPO2, C4orf33, ENDOG, PML, NUMA1, LOX, PARD6A, FFAR2, PHF8, MAOB, CDR2-DT, RNLS, KNTC1, UBE2Q2P12, OXGR1, AF213884.3,
TRIP10, ENSG00000255136, SNRPG, LINC02614, ENSG00000245694, ENSG00000272205, RAB39A, CLCN2, EBP, LSM7, CEP85L, UGGT2, MIR4470, DUT, TPK1, PMS2, SLC35B3, YIPF1, IL9R, ANTKMT, ENSG00000279329, ENSG00000258253, ZNF622, ZNF24, DHX35,
DDX50, ENSG00000267166, METTL25, PATL1-DT, TBC1D8, RNU6-477P, HPS4, AURKAIP1, MT-TR, LOC100422399, PCMT1, CDK6, GPT, CCDC9, EPS15-AS1, H2BC12, ENSG00000187172, LOC124901619, HLA-DMB, TBC1D2B, IGHMBP2, SF3B5, LINC02112, FYTTD1, ZNF841,
LOC124900414, PTGES3L, ENSG00000260608, ENSG00000261303, ARPIN, CLMN, UPF3B, GRIN2B, GPR153, DICER1, ARHGAP22, LRP5L, COP1, RUNX1T1, ZFAND6, IL4I1, MAP2K1, NOL7, METTL22, PHF10, CYB561A3, ZNF318, GSX1, GRK1, RRP15,
CFAP54, MARCHF10-DT, TLK1, ZNF322, LSM11, GPSM1, RPUSD1, MIR6089, AL160291.1, COQ3, CDKN2AIP, SNORD46, BYSL, IL20RB, ZNF808, ZCWPW2, RNPS1, DLGAP5, NAGK, MSH6, ZNF415, RALGAPB, APP-DT, SLC25A28, FAM221B,
PARS2, ITGB1, RBBP6, ATP13A3, SRPK2P1, GPA33, ZNF573, LOC124904917, INCENP, DUSP1, ADAM19, USHBP1, LOC124904242, BCRP8, PGRMC1, POTEF, TMEM74, ZFHX4, MACO1, NEK4, DYNC2I2, SEC11A, DLGAP4-AS1, MSX1, PDE1B,
DNAJC25-GNG10, ANXA7, SH3BGR, NUCB1, FGD4, PNKD, ATXN7L2, LENG8, OS9, MCUR1, LOC124904154, H2BC6, TATDN2, MAPT-IT1, UVRAG, IGLVVII-41-1, C7orf25, ENSG00000267598, DBF4, DCTPP1, ST6GALNAC4, PLD2, CYP1B1, ELP2, STIL,
RABL3, PNN, TOR2A, CCDC74A, GAR1, NOTCH3, SLC39A1, ENSG00000225880, SPATA33, STIM2, NCAPD3, CALU, AC010223.1, ANKHD1-DT, UBE2E2, ENSG00000246877, POGK, FGD3, AP5B1, ZNF548, ADAM29, MRPL10, DYDC1, LINC00667, TMEM179,
NUFIP2, ENSG00000235084, BCAS3, ZNF300, ZNF395, TRIM68, KCTD13, ENSG00000260776, CUEDC2, CERS5, STARD7, SLC7A2, SPATA6L, PTPA, F12, NEMP1, TECPR1, PDE4A, AC107373.2, ENSG00000245904, EXOC3L4, PHF14, IKBKB-DT, DCAF4L2, TTC14-DT,
ZNF532, NCOR1, NAPB, POU6F1, REEP2, ANKRD7, UTP20, SAMD8, CDK13, RNA5SP109, KRT80, LINC01260, TES, FZD4, CCDC167, TMEM123, AC135782.3, LINC01998, MIR124-1HG, MORC1, TIGAR, NR3C1, AC011410.1, HIBADH, TRAPPC2B,
LINC02262, KPNB1, SRI, MICOS10-DT, WASF1, ANO3, AKR7A2, ADK, SETBP1-DT, ENSG00000254779, TMEM44, MICOS13, MIR3180-4, MPIG6B, ENSG00000188086, WDR54, EIF3K, SFMBT2, RTEL1-TNFRSF6B, IL18BP, DGKD, MAP7-AS1, TRPC1, RGMA, PTRH1,
LOC107984643, WWC2-AS1, DIAPH2, HERC3, APCDD1L, BBS4, ENSG00000237380, ATP5ME, CT70, PSEN2, GJB6, ATR, RGPD2, RPS10, ZNF333, ZNF71, UQCRC1, SRP72, MAFF, GOLGA6L7, ADAM5, RACGAP1, BCL2A1, ATF1, GPR146,
AL133346.1, ISL2, COL5A1, PPIL6, SARS1, TACR1, CAP1, GTF2I, AC126175.2, MYCN, TAP2, ZNF432, GAK, PIANP, IBA57, EYA3, CLN8, NPTX1, ENGASE, SLC9A5, HIST2H2BB, WDR26, STAU1, PQBP1, TRIM44,
NTAN1, RAN, ELMOD3, TYMP, ANGEL2, FHAD1, SNHG19, ZNF677, ENSG00000250343, TRMT112, HBEGF, THAP2, ENSG00000248587, UBE3B, AC090912.1, SLC49A4, CNOT12, DDX5, BMF, AMN, LINC02125, AL391987.1, AC016876.3, AL390866.1, PCM1,
ZNF767P, AC009088.3, ENSG00000256566, HIVEP2, SLC25A5, EDARADD, CCDC91, ELK3, SNURF, ENSG00000255139, TERF2, HSPA2-AS1, CNOT7, ELOB, AC010997.5, TMED7-TICAM2, DLGAP1-AS6, RNU6-678P, SLC9B2, GASK1A, SARNP, GNPTAB, ENSG00000197912, ZNRF1, PTPRS,
SRSF9, ENSG00000229068, DNPH1, LETMD1, STK40, ERGIC1, RNU6-7, PRCP, ENSG00000274934, FMO5, NOXA1, CDC14A, SKAP1, CNNM3, PSPC1, ENSG00000276892, ENSG00000213383, AC026202.2, YEATS4, ABI2, TMEM72, ATXN3, SNTG2-AS1, ENSG00000230796, MOSPD2,
XIST, MROH2B, KPNA6, KCTD12, ENSG00000228918, ATP5F1D, EFNA3, LTB4R2, USPL1, GADD45B, TASP1, ENSG00000247844, MIEF1, MED27, TUT7, TPT1, TTC13, RNVU1-6, GPR143, CLIC3, UCHL5, ENSG00000178636, KLF3, ECHS1, KAZALD1-DT,
WNT3A, RNF213, KIF26A, NCAN, ROGDI, AC079907.1, PTPRU, GLDC, HSPBP1, ENSG00000224318, ENSG00000229862, RBM48, RCBTB2, MYL12-AS1, TSC22D1, FAM111A, GCK, ANKS3, ZNF451, KIDINS220, MIR4259, STAM, AC084082.1, LOC102724159, LETR1,
RAB15, COPB2, FGFR4, STT3A-AS1, ENSG00000254678, ENSG00000259560, FER, ARHGAP27P1-BPTFP1-KPNA2P3, CPNE5, UBE2F, CAPNS1, ZNF226, DHRS3, PACSIN3, AL138831.2, LPCAT3, HSPB8, SHISA7, ENSG00000158169, NUDT1, DNAJC8, GNAL, KLK8, POLR2D, EGFLAM-AS5,
TYW1, PLCG1, ECT2, TRNT1, SCAND3, STX7, SCFD2, ABT1, ARPC1B, ENSG00000230124, TIGD1, GFOD3P, SS18, CHD8, WDFY1, LINC01399, USP3-AS1, ZBTB21, TSC22D1-AS1, NEIL3, FSTL4, TAOK2, S100A13, SNORD113-9, MFSD2A,
GLT8D2, ARMC10, NEMF, PSG5, ENSG00000254929, TRMT61B, GHRHR, ZNF713, FOXO1, EMG1-1, LOC730098, MYZAP, LTBP3, TST, LINC02691, UBP1, PFKFB4, VPS13B, CEBPZOS, TDRD7, RNVU1-2A, CALML3, AXIN1, CKMT2-AS1, LAMB2,
NDST2, MRPL58, ENSG00000213076, AL354919.2, LINC01003, CCT6P3, MTX2, RNA5SP481, ACAA2P1, AC087239.1, TBC1D15, GULP1, POMZP3, KCNAB2, IQANK1, ENSG00000235390, KBTBD11-AS1, ELL3, ENSG00000267188, SLC30A8, PGM2L1, AP004609.1, SPTY2D1, DNAJC2, MIR210,
FOXA2, ABHD18, ADSS2, HNRNPA2B1, WSCD2, SH2D7, NEU3, RAD17, KIAA0319, VAPA, ENSG00000224441, SSPN, SLC6A19, TSSC4, ADAP1, NDRG3, REL, ADCY1, MIR99AHG, RTKN, TAF12, LRRC42, TNFAIP2, FKBP9, CREB1,
WDR75, SIX2, SRP19, MIR3150A, MAP3K3, TMPRSS9, LOC124904411, RPP21, ENSG00000270299, ENSG00000249494, RN7SKP114, SMYD3, AFAP1L2, CXorf58, DYNC1I1, AC005342.2, H2AC8, CHML, CYFIP1, ZNF775, MEPCE, STK10, ZFAND2B, PIGO-AS1, TBC1D5,
AC000123.1, PDE3B, RMND1, ZDHHC8BP, LINC02872, MT-TG, CHCHD10, IQCC, MATN1-AS1, ENSG00000264545, ZNF185, CD68, ATG4A, WTIP, OLIG2, IPO5, LOC388282, KATNBL1, TRIM35, TRABD2B, EIPR1, LDB1, PFKM, ENSG00000258653, ENSG00000213999,
HOOK2, OBSCN-AS1, CHEK1, TMEM9, GPM6A, SCPEP1, HECTD2, IER3IP1, ITSN2, PRDM4, TFIP11, SNORA17B, PIGG, LMF1, LBX2, HOXA10-HOXA9, LOC124904544, ENSG00000273674, CCNH, PGAP3, PMAIP1, ADCYAP1, FAM219B, RBFOX3, ZCCHC14,
SMPD2, ENKD1, GPR137, ENSG00000260549, PI4KA, POLD3, ENSG00000261485, PDCD1LG2, RTN2, TRIT1, NUCLEOLIN, PHLDB1, NLRP12, ENSG00000226942, ACTR10, ATP5MC3, ENSG00000249673, CALHM1, SHMT1, AC118755.2, MAFG, RXFP4, ARHGAP21, TMCC3, NRG2,
AC008406.3, IFFO1, GRIN2C, HSD17B6, NEK8, POLE, BOD1L1, XPO6, MINPP1, CTSD, CT62, ERAP1, CSTF3-DT, POGLUT1, WDR90, ZNF35, TMEM253, ENSG00000272853, SYS1, GET4, PHPT1, EP300, SSBP3, FBXW5, EPB41L2,
IMPACT, TFR2, FOXC1, LINC01686, ENSG00000226465, DDB2, LRRC9, ELAPOR1, TMED2, ENSG00000276116, SH2B2, FAM228B, CADM2, QPCTL, THOC2, TACO1, ZNF684, NRG4, RGL1, PLS1, MIR575, HOXA4, MADD, RRP9, ENSG00000237854,
SPART, ATP9A, MTMR12, HK1, AC011337.1, ENSG00000178130, ENSG00000225259, AL161645.1, ZIC5, ADGRE5, TPM4, ZNF449, ZNG1A, MAP7D2, ARID5A, ENSG00000269139, IGFBP7, RAB4A, GYG1, PSD2-AS1, ZNF3, CDK12, ELP3, UBE2M, NOL10,
EARS2, GLIS2, DEDD2, RAD51, NPY2R, MIR3659HG, FAM174B, RNPEP, MAPDA, PHTF1, PRPSAP2, WAC, MPI, DCC, GMPPA, SRSF10, ENSG00000272967, SLC20A1, ZNF442, TAPT1-AS1, RAP1GDS1, ETS2, TRIP4, GRK6, LRR1,
ELOVL6, MIR4665, POLR2F, C6orf120, FN3K, ZNF219, MAP3K21, MEG3, ENO1, ABL1, LOC124903931, EPS15L1, SLC26A11, PARM1, AC112219.2, ENSG00000176700, MSL3P1, ASAH1, ENSG00000256206, NIPAL1, MYLK3, TCF19, RELL2, CPED1, FGF9,
ENSG00000253552, AC004233.2, SERINC2, TMEM69, RHOT2, MIR4681, ENSG00000260213, RSAD2, AC023509.3, BRD3OS, RNU6-8, PITPNM1, PLXNB2, BARD1, LOC105371083, BRICD5, AL162231.2, ARFGEF1, SERF2, XRCC5, MBLAC2, MALT1, ANKRD20A8P, CRTC2, RPS19,
ENSG00000218976, DAP3, MIR301B, CYP51A1, UBE2L5, ENSG00000229539, DNLZ, ENSG00000196741, MMP2, FOXD3-AS1, ZNF16, APBA3, EAPP, AL391869.1, PEX10, RNF41, ENSG00000231513, HYPK, ARRDC1-AS1, ENSG00000166848, CDK14, IGFBP1, RAB2B, MIR200C, RALA,
GOLT1B, GDPD1, SGSH, STARD9, TAF7, ADAT3, MANEA-DT, AC096536.2, SREBF2, TGM2, RNF2, NFE2L3, TIMM23B, RASGEF1B, L1CAM, RN7SL346P, ENSG00000133961, IAH1, DPP6, AL359764.1, WRAP53, PGF, RNA5SP174, NADK, SPRED1,
SERINC3, DMTF1, CCDC15, CHD9, FOS, HNRNPLL, ENSG00000270533, TMPOP2, SLK, PSMD14-DT, PAK1, SEC1P, CASC9, RNF135, CNOT4, NT5E, COL13A1, ZSCAN5A-AS1, BCCIP, LINC00434, ARMCX4, CCR5AS, IMPDH2, EML2, SLC39A10,
SACK1A, HAPLN2, KIF6, ARFGEF2, CDC123, MAP2K2, TTC39A-AS1, ENSG00000235501, PSMA2, ZBTB14, GCGR, RAD50, TAPT1, CHST10, ENSG00000217862, AC008750.5, PMS2P2, ENSG00000263063, AC090844.2, ENSG00000255517, LYPD6, MYO9A, ENSG00000233058, SLC12A7, RSPH14,
KRABD4, RASSF3, PGM5P3-AS1, GABARAPL1, SPINT1-AS1, EXT2, NABP2, PIM1, KLF4, ZSWIM4, TMEM254, SUSD6, SSBP4, ZNF736, TSLP, AP003419.2, HLA-C, FABP5P3, C2orf72, ENSG00000264772, ENSG00000258633, NUP205, KIF14, PSTPIP1, ZNF569,
NOL11, B4GALNT2, SPPL2B, ENSG00000282381, AC003102.1, NKX6-1, ANKRD34A, SLBP, ATG2A, AFF3, LAMP3, MAPRE1, WDR13, LOC101927259, RNU4-2, KCNMA1, FAM3B, FAM76A, STAC, RNF126, RAB3A, ETNK1, RBM27-POU4F3, NADK2, MEMO1,
PCBP1, MCOLN2, CPT1A, CCPG1, QARS1, ENSG00000273025, PNMA3, PTGES2, EIF3D, ENSG00000111850, ASIC4, ZBTB5, ADIPOR2, AL365356.3, TUBGCP3, MCOLN3, UBE2T, PLSCR2, TMEM37, TMEM192, DCTN1, GEMIN6, ENHO, KIF22, ZNF890P,
PCK2, EIF4EBP3, GRHL2, IRF2BP2, ERN1, ASAP1, DNAJC27-AS1, PAIP1, PSMB8, KMT5C, TPI1, AP2B1, NCAPG2, NTN4, USP14, LRRCC1, SYNPO2, SLC25A22, MED10, CRYBG2, ENSG00000154874, PTPN23, ZFP62, EFCAB11, SNRNP48,
STX4, SLEAR, ENSG00000196096, ENSG00000225975, MINDY1, SPTLC1, NUDT16-DT, ROBO3, PIK3C2A, WDSUB1, MPDU1-AS1, CHMP4B, NPW, AL627230.8, ESAM, FEM1A, SAXO2, PTPN6, OTUD1, GUK1, PPA2, ATOX1, TMSB15B, AL445685.1, RARA-AS1,
ANO1, AP1AR, MAP1LC3A, ZNF33A, CHN1, PSTPIP2, LRRC59, ZNG1B, LOC100652758, ENSG00000271576, FAM8A1, ENSG00000215237, FOXM1, PSMA1, LGR4, VRK2, ENSG00000279584, SPHK2, KDELR3, AC123595.2, TFPT, HDAC11-AS1, SLC44A3, ENSG00000268790, RANBP6,
AC034102.3, DNAJC6, MAP1B, CXXC4, ZRSR2, USP33, ENSG00000273345, ZNF454, FBXW9, RIN2, NFASC, ENSG00000260944, LTBP1, ENSG00000226239, KRT8, MTRR, PCID2, RUNDC3B, CHTOP, DDIT4, VARS2, TRIM11, TNFRSF12A, AC243829.1, LINC02028,
UBE2B, CPNE1, POLR3K, P4HA1, LDHA, CELSR2, AC006157.1, SLC38A1, ENSG00000272657, CCDC90B, MRPL55, CYB561D1, MRPL57, F2RL1, ENSG00000146521, LMTK1, TBC1D9B, TUBG2, PTCH2, MAST2, PARN, AL360268.2, SPIN1, MYO18B, HDAC6,
RANBP9, ENSG00000167807, ENSG00000280152, ENSG00000251161, ACOX2, MOGAT1, KLHL9, BMP8A, VRTN, DHFR2, PLEKHA8P1, PPID, H2BC21, PDK1, TP53INP1, RALGPS1, PDIA6, MIR1915HG, EYA1, TMEM158, ZSCAN16, PAK3, ETV5, TMEM255B, ENSG00000258457,
TRIM71, TRIDDENT, HEATR5B, LDLRAD4, ENSG00000170919, CAAP1, MECP2, MCTS1, BRINP2, MMD, BMS1, ZNF430, RPL23AP7, FBXL2, ENTREP3, DENND1C, LPCAT2, CUL2, LMAN2L, TRIP13, MICALL1, DMGDH, CCDC77, NDUFC1, ENSG00000239926,
IKBKE, GRIK3, ANAPC13, TRHDE, SCARNA17, ALLC, TRIM32, AL683887.1, DUOXA1, TRA2B, ZNF594, SMIM13, MGAT1, NDUFS8, UBE2DNL, ARMCX3, CPEB2, ERMARD, CCDC144CP, UCK1, HERPUD2, KCTD4, GTPBP2, TM9SF1, SRSF8,
SEC14L4, PCSK7, ZNF189, KLHDC1, FLNC-AS1, ATAD2, SLC2A8, IFI27, JAGN1, ARVCF, CA8, RASSF7, FBXO38, PAF1, DHX40, PON3, ATP6AP1-DT, MLX, MPDZ, RWDD4, ID4, ADPRS, LIPT1, SLC35E4, LIMK2,
LAMP2, CLOCK, IL17RB, MACROD1, REEP4, IL17D, AP000894.4, PRCC, EMID1, RTN4RL2, TAPBP, ENSG00000279908, ENSG00000238290, MICU1, PRDX6, ENSG00000233695, MLXIP, SAP130, REST, FRMD6, HHAT, CNN1, PROS1, DCAF17, TTC27,
DNALI1, SCML2, KIF16B, KCNK13, ZNF292, CLN8-AS1, AP005329.3, ENSG00000273257, IRX4-DT, SDHAF4, AC011445.2, AXL, IL13RA1, ENSG00000283023, CRISPLD1, AC145124.1, RBM17, AIRIM, KRT36, ERGIC2, SLC66A1, LINC02166, DNPEP, NRIP3, SMAD1,
MBD1, ABCA3, C11orf24, LINC02321, EIF3G, TNS2, NPR3, AL672277.1, SLC11A2, ENSG00000256861, DAP, LANCL3, DCAF16, FLJ36000, CKLF, CSE1L-DT, ANKRD10, DIPK1A, SEL1L3, TTI2, ZCCHC9, MRPL41, AL161669.3, C17orf75, POLR2F-AS1,
PRDM10, CHMP1B2P, MIR4754, CCDC134, GPAT4, AC242426.3, AC009061.1, CSNK1G1, TRAM2, ITGA11, WDR87BP, TESK1, SS18L2, USP5, PET117, LRRC37A7P, MSH5, GK2, JUN, THEM6, LYRM7, FAM47E, SLC25A12, DDAH2, PRAME-AS,
HMGA1, ACTN1-DT, CHERP, AC021678.2, PAX9, SERTAD3, SPINDOC, MAPK9-DT, TAF9, SS18L1, ARX, SLC2A10, CACHD1, SNORA26, NXPH2, FRMD5, ITGB5, PPOX, DAPK2, PXMP4, LOC105371240, SLC6A15, ENSG00000223475, AC005229.4, E2F8,
NPR1, STX17, MCCC1, MCPH1, MUTYH, PGLYRP4, CARMIL2, AC025766.1, IFI30, ENSG00000171570, DSC2, POLR2E, LINC01271, LOC105274304, PI4K2A, NCAPG, WFS1, MRPL20, AC008443.4, FRG1CP, PLA2R1, RNF157, PLAC9P1, KRT5, SLC9A1,
AC004466.2, PURB, CAPZB, SETDB1, NECAP1, RASSF8, ZBTB7C, ELF3, P2RX1, ENSG00000267084, ENPP1, ENSG00000260430, PCDH7, LOC124907913, FBXO4, RPS7, POLE3, RGS10, NATD1, ZNF839, TBX10, ENSG00000227671, SIGLECL1, CMTM4, PLEKHB2,
ENSG00000239500, CEBPD, DENND2C, MRRF, CDK11A, RAB33B, RPA2, C3orf38, U73169.1, ENSG00000279204, AL357033.3, RAB11A, SPECC1L, DLG5, ENSG00000237669, GNG5, INSIG1-DT, BLOC1S6, SOX13, ENSG00000248118, AHNAK2, STIM1, ENSG00000228801, GRHL3, NACC1,
ENSG00000274922, DOC2B, IFRD2, DDOST, DPH3, LINS1, TRAJ7, SNAPC3, AL450344.3, UQCR11, COMMD6, PKIG, OGFOD3, ENSG00000206120, LOC105369885, INPP5B, MTSS1, CHD2, ENSG00000237236, AKR1B1, ABCF3, ENSG00000233509, PTCD2, ANKRD30A, PREX2,
H6PD, CLPB, SELENOI, HINT2, POC1A, CKAP2L, RPS23, AL139246.4, GJB2, ACTR3B, PNRC1, LHX2, ARHGAP19-SLIT1, LINC01665, GLIPR1, OGDH, KSR1, MIR574, ENSG00000249740, RAPGEF6, NXPH3, MRPS35, SALL1, ACO1, LARP6,
TAB2, SHOC2, KRIT1, ENSG00000181355, ZNF678, NET1, AIF1L, GPM6B, SCYL2, MSH2, ENSG00000279602, ENSG00000273297, MAD2L1BP, IL6R-AS1, HAUS7, MIR4435-2, CRCP, DDX31, PLCL2, HSDL2, WDR4, LRRC8E, UQCRH, MAP4K3, ZNF554,
CDC42, PRR7, DDX18, LDHB, IDH1, RMRP, BLACE, BRCC3, NRF1, HFE, ENSG00000271099, AC073314.1, GPC2, SNORD12C, TXNDC16, ZNF805, TBC1D9, ENSG00000257839, POLR1G, ENSG00000279296, AL596094.1, ALMS1, AJAP1, ANKRD16, CCND2-AS1,
CCDC144A, ANKAR, RAB11FIP3, SPACA5, CRYZ, RPL27, ENSG00000260101, NRK, DSP-AS1, ZNF865, GLRX3, SNX24, HRAS, CCDC85C, TTLL7, APBA1, ENSG00000198106, AC005785.1, DLG3, ENSG00000214796, PDE7B, INVS, SLC9A2, ZNF781, SEC61B,
LOC124904642, ZNF574, ENC1, LOC105369167, LMBR1, ENSG00000280987, SIRT5, SOX1-OT, ZNF285, ZNF789, ENSG00000267002, SGO1, TMEM106B, OGFRL1, PRICKLE2, ZNF550, ENSG00000273272, MRPL15, WARS2-AS1, NR2F6, GIRGL, RPL12, RGS5, RBM45, KLF2-DT,
PLK1, MIR7845, ATP11B, SLC30A5, ENSG00000260475, NRDC, MAJIN, ENSG00000130703, GPR3, NOTUM, CD99P1, WNT6, AHSA2P, SNRPD3, TMEM25, KLF15, H2AC12, ZNF792, ADGRE3, CRYBG3, MIR3189, RNU7-124P, ENSG00000234863, RIF1, MRPL32,
SLC12A9, SEL1L2, SP1, PSMG3-AS1, AC005013.1, ENSG00000255182, STRADA, MAP1LC3B, NAB2, TIGD5, PIERCE1, ENSG00000275540, ENSG00000259349, ZNF813, RNF8, RPGR, CNN3, SPATA13, TTYH3, LINC03011, PLA2G4A, P4HB, ZNF614, ZNF829, PNO1,
ENSG00000270316, ZFX-AS1, SEC31A, PGAP1, ENSG00000228956, GRB7, ZNF107, TAF5L, MAGIX, CLCN4, ENSG00000261067, CRYBA1, LRRC61, ACLY, NDUFA6-DT, DUSP15, ALDH16A1, ENSG00000245468, PYCR2, HSBP1, PRR16, ANKS1B, PPT2, TUSC3, BTBD1,
UTP11, AC016405.1, LOC105375614, FGD5-AS1, ENSG00000231909, PSAPL1, ANKRD11, GDAP1, ENSG00000236816, NPPC, OPRL1, RPS2, MICA, COPS6, TMEM205, ENSG00000245958, ENSG00000248740, HCG27, ENSG00000223725, AGK-DT, ARHGAP31-AS1, SCUBE1-AS1, ENSG00000229782, ID1, PAK4,
JMJD4, RPLP2, NOC2LP1, LYSMD4, MUC12-AS1, AC022509.3, GOSR1, CASC2, IGF2BP2, UPK2, TBC1D16, ABCA15P, KLHDC3, GFUS, COMMD7, CASK, TIGD2, ENSG00000272523, UBL7, AP000911.1, ENSG00000255339, SNHG25, ZNF181, ZNF689, SNRPD2,
WDR35, REEP6, DDIT3, MON1B, ENSG00000236255, ZNF354B, ARPIN-AP3S2, CABLES2, ENSG00000248050, ZNF646, LACTBL1, KNL1, EMC8, ZFHX3, ENSG00000270775, IKZF4, SCAPER, MARCHF6, ENSG00000255166, SLC5A9, B3GNT2, ETFDH, BMS1P4-AGAP5, TMTC1, TSGA10IP,
ENSG00000272438, ADORA2B, ENSG00000226819, ISY1, C22orf23, CIC, CTXN1, FERMT3, RAI1, RBM6, PANX2, TMEM52, AP000781.1, AC112176.1, AL132857.1, TIMM22, AC008443.3, ANKRD35, ITPKA, EHBP1L1, MIR3659, ZNF780A, PRKAR2A-AS1, IFT38, DCBLD1,
HAND2, LIMS1, AP000892.1, LINC01549, LRRTM3, LINC01569, HACD1, ENSG00000220804, AP1M2, ARRB2, EVI5L, ENSG00000182057, MYCBP2, RNU6-1, DNAJC1, VAMP4, ENSG00000283321, CFAP43, OAZ3, CTPS1, POM121C, ADAMTSL5, Z98752.4, BBS12, TACR1-AS1,
RN7SL636P, NUP54, AC092447.4, SLC2A4, RNF14, FOXD3, ADAR, ZNF8, AL137802.2, AC104135.1, NXPE3, JMJD1C, UTP6, SLC35B4, PPP4R3B, SUMO2, HADH, ENSA, TGOLN2, ZDHHC2, MTERF2, NPHP1, TSEN2, ZNF431, AL445490.1,
TVP23C-CDRT4, SLC9A7P1, HSPB1, ZNF160, AC007405.3, MYH9-DT, PTOV1-AS1, KNOP1, AC128709.1, HOTAIRM1, MAMLD1, XPA, CCDC42, KLF10, ACOT8, PCGF3, SLC35B1, PRAG1, RNF146, ZC3H6, SHLD2, ENSG00000267477, KHK, EBAG9, RN7SL688P,
INTS10, ELL2, ENSG00000267733, LINC02192, NIM1K, UBL5, PNMA1, SH2D5, RPL22L1, TLR5, AL596087.3, PSMD5, MZF1, CTNNA2, SPATA6, GNL3L, UBL4A, CSAD, LYRM9, ENSG00000228327, CIDEB, GAA, TNFAIP3, NKAIN4, AL731577.2,
NAA25, NEMP2, RIMKLB, GPD2, TRIOBP, SPINT1, KLC3, PFN2, SCUBE3, ASS1, RFX5-AS1, DDN-AS1, MYCBP, PGAP6, SINHCAF, LINC03065, ARSA, CDC45, CARM1, WDR74, ECHDC2, H3-3B, EPM2A, CNPY2, ZNF517,
BAZ1A-AS1, RBM39, CSNK1A1P1, WNK2, HMGN2, FGR, MYL9, TMEM92, ENSG00000282840, H1-9P, ENSG00000253390, IWS1, SBF2, HAGHL, DANCR, ENSG00000224093, DDR1, F11R, P2RX6, CRLS1, TMEM161B-DT, STAG3L3, ARHGAP11B-DT, PUF60, FBXL13,
MYCBP2-AS1, CLDN6, VANGL2, CCDC181, SMIM10L2B, ZSCAN25, PHLPP1, TUBGCP5, H3C6, MIR22HG, ENSG00000163156, ZNHIT1, SLC31A1, YLPM1, VPS4B, DEGS2, ENSG00000260735, LRRC4, RALGPS2, MKKS, ENSG00000262302, GTF2H5, ETFBKMT, ZBED8, TPST1,
MAPK15, LUZP1, ZDHHC20, DOLK, TXNIP, LLGL1, SEMA3F, CLCN3, PLAT, RPS10-NUDT3, ENSG00000272645, SUFU, ENSG00000283196, PITPNB, ZFYVE28, ZCCHC8, TXLNGY, CORO6, LOC124904767, ENSG00000176654, UBE2I-AS1, PLAC8, AC135050.5, ENSG00000272410, ENSG00000249967,
CXCR5, DIO3OS, RAPGEF2, RHPN2, ERCC6L2, USP16, ZFX, RPL31P29, LINC02863, MGAT3, POLR2B, TMOD1, QTRT1, DNAJB3, SLC35A1, B3GNT9, POLN, REEP3, ENSG00000273084, PDIA2, TGFBR1, RNF113A, EIF4A1, GALK2, ARGLU1,
H4C3, RFC2, CYP2C18, ASCC1, ENSG00000248491, CDK9, CHURC1, ENSG00000275942, C1GALT1, SYT11, CTDP1, CPEB1, MICB, AGK, ENSG00000177418, C12orf43, MINDY2, ENSG00000168852, RMND5A, ENSG00000267179, AC004908.2, PTTG1IP, CARD11-AS1, KDM5B, AC008763.1,
AC025257.1, PFKFB2, FAM168A, RABGEF1, RSPH1, ENSG00000280194, GXYLT1, MPRIP, CLPS, GTSF1, CGB7, OXR1, BTBD10, CHPF, AC144836.1, C2CD5, MED18, EMC4, CFAP58, ENSG00000273654, AL160313.1, ZNF132, TFAP4, OAZ1, ENSG00000243347,
RHOQ, AC015802.4, NAF1, XPOT, AL162497.1, SUGCT, SLC16A1, CARS1, TEC, ENSG00000226944, FERRY3, MIR584, CPNE3, RNF32, MANSC1, VTI1B, TOP2A, PIGN, PCMTD1, EMC3, ZNF575, PMEL, MRM3, CHUK, ZMAT2,
TBC1D20, WSB1, COX17, ASRGL1, RPL22, LOC101927609, SLC16A9, GALNT13, ENSG00000162840, RIT1, TRUB1, FOXL2NB, TPRA1, MIR142HG, AC027449.1, AP001412.1, HSPA4L, ATF7, ASXL1, ENSG00000226510, TMEM135, AC097532.2, FAM86JP, NEUROD1, FICD,
GATA4, RIN1, TBL1X, SLC25A16, MPZL1, NR0B1, KCTD19, DDX43, XPO1, GTF2IP4, MGAT5, SLC2A11, SNRNP40, FAM131A, EFCAB14, ZNF37A, ANKS6, ENSG00000274874, PLEKHH1, MRPL45, TCEANC, CPNE8, FOSB, RNU7-27P, AIP,
ZNF671, GFM1, AC100791.2, NRBF2, NRP1, ITFG1, PJA2, ENSG00000275646, FBN3, PGAM5, ANKRD31, WDR73, CCDC125, SLC9B1, LFNG, ISOC2, MYL12B, ENSG00000251396, ENSG00000279824, AL691420.1, ENSG00000233797, AL512288.1, KANSL3, WDR76, PRODH2,
AC145285.6, ZFAT, ENSG00000260493, MICU2, SHBG, DHX29, RRP7BP, MRNIP, ADARB1, RPS12, INPP4A, ENSG00000225446, SAMM50, OTUD7A, ENSG00000256030, ENSG00000272562, RAB4B, NR2C2, RCN2, KIF4A, UPF3A, TMX1, ZNF511, ISG20L2, CFAP58-DT,
BAIAP2, LRP11, MB21D2, WDR82, RASA1, EIF2AK3, TBC1D10B, EIF3H, ENSG00000234688, MXD1, PTGES2-DT, BACH2, CREB3L4, CCDC47, SDK1, ENSG00000272931, IDE, EIF2S3, TPBG, CBFB, ENSG00000259755, ENSG00000269014, GPRASP1, COG1, LOC389602,
HRK, RIC1, HSPA7, ZNF324B, OPA1, TAF3, SYCE3, KCNC4, NOTCH1, PCNP, RNVU1-28, DGLUCY, ENSG00000245322, ENSG00000277119, ENSG00000250900, WIPF3, ETF1, C22orf39, LOC124903031, MEIG1, BCRP7, TMEM11, MUC12, DENND6A, POTEA,
SP100, HELB, HINFP, AC134682.1, SH3BGRL2, PDSS1, SHISA5, PRRC1, EEF1A2, SH2D4A, C8orf88, PLEKHA3, AC026688.2, ZNF274, LY6E, BSPRY, AC004839.2, NDUFA5P3, ARL13B, BARHL2, ICA1L, TCP11L1, DUT-AS1, ENSG00000233028, COL6A1,
USP32, ONECUT1, HSD11B1L, SGPL1, HOXC13-AS, BUD31, WDR27, MPHOSPH10, GCNT1, DYNLT3, TSPOAP1-AS1, MROH1, FHIT, SFT2D2, GBX1, SEC61A2, SIX4, ATG13, PCAT7, SH2D6, RAD9A, HDAC7, CLSTN3, RND3, ST8SIA5,
ARHGAP12, AC010336.1, HEXIM1, RCOR1, DEPDC5, C2orf42, ENSG00000242814, AMDHD2, ABCD1, PTCD1, STEAP2-AS1, PIWIL4, AC020910.5, NEUROD4, CDH7, HS6ST3, ST6GAL1, ZNF69, RNU12, TSLIG2, STX5, UTP18, AC067930.1, AC118754.2, RSRP1,
TENT2, AC098934.4, LY6K, COA8, ETS1, BAZ1B, NRAS, WDR97, FBXO10, PACRGL, FBXW8, JPT2, AP1G2, MIR100HG, NSUN7, EMP3, ZC3H13, CPSF2, MKLN1-AS, ANKMY1, SLC35A5, PCF11, ARL5AP3, DHFR, FBXO43,
ENSG00000233871, PPFIBP2, PCDHB16, SEC23B, RMI2, DNAJB5-DT, LSP1, ENSG00000205488, MRPS15, FBF1, ZNF182, ZKSCAN8, E4F1, SLC2A13, UFSP1, CACNB2, LOC105370941, NDUFV1-DT, TTC31, GARS1, AC048341.2, TNFRSF10B-AS1, LINC01562, ZSCAN30, SIRT3,
ENSG00000272269, AKAP19, CPNE7, CLDND2, ENSG00000256982, NECTIN2, KIF18B, SRP14, SARAF, RPL36A, ENSG00000263370, ZIC2, CAPN5, KMT5A, ENSG00000279791, ZNF22-AS1, DPF3, ENSG00000255508, MRPS2, CYB561D2, RNVU1-4, ST3GAL1, HOXA5, AP002433.1, EZH1,
CHAT, AC092535.4, FANCL, LIN7B, CIAO2B, ANPEP, NMRK1, BLZF1, C2, ZNF429, ENSG00000272692, AP3D1, CYB5D1, DENND6B, KNDC1, NAA50, DNAAF4, STAG3L5P, SMARCB1, ENSG00000255104, PLCL1, ADCK2, UFD1-AS1, NDUFA2, SNAI1,
ATG4B, STX18-AS1, TMEM209, AC135048.2, AC068580.1, CPAP, ZRANB3, TUBB2A, PLXNA3, SAXO4, WIPF2, AQR, CERCAM, IL17RE, CBLL1-AS1, ZNF878, ENSG00000231454, UVSSA, DRAM2, MELTF-AS1, EDDM13, ENSG00000279422, CNOT10, LRIG2, LINC00240,
CLDN14-AS1, AKT1, LINC02693, PBX4, MRPL3, NTSR1, MARCHF10-AS1, ANAPC7, ENSG00000257718, YWHAZ, TCF7L1, TIMM17B, FAM169BP, ATP5MG, Y_RNA, SCFD1, AC034102.6, MMP17, BZW1, MZT2A, CSNK1A1, CYP26B1, GLOD5, ENSG00000236153, RNF44,
AKR1D1, FAM241A, ZNF337, USP46, EXOC4, MIR9-1HG, KCTD21, KCNT1, WBP11, ENSG00000272933, LOC729732, HNRNPA1, ENSG00000258038, RRAD, GMPR2, ADAMTS7, ZNF74, EPS8, ENSG00000276609, ENSG00000277830, PPP4R3A, KBTBD12, RPS4X, ART3, SNX7,
GDF5, AP000439.3, EML5, ENSG00000230658, NECAB2, YAF2, TMEM258, KCNB1, PCNA, TRIM14, ENSG00000247199, AKT2, ABHD1, MRPS17, SLC39A4, THAP7-AS1, ALG6, MAP2K3, PLK4, ENSG00000255663, TMEM256, MTERF4, ARHGEF38, SNORA78, PPP2R1B,
POLL, ZNF641, CEP19, ZNF670-ZNF695, TMEM132B, ENSG00000235108, EFEMP1, ARHGDIB, FURIN, HACD3, CLGN, KIF12, GGN, MTTP, DBNL, SNX6, SIN3A, BUD13-DT, RASGRF2, MAP3K7, AP4E1, ENSG00000178082, SORD, LINC00491, MAMSTR,
RTN4, GEMIN2, CRTC1, AL645608.7, SCAF1, DUSP23, LDHAL6B, ENSG00000229947, NR2C1, FAU, CDYL-AS1, DNAAF6, KLC1, NEIL1, HAUS3, GSTM3, ENSG00000266036, PLA2G4F, MEI1, CASP9, SEMA7A, SYNCRIP, AC106037.3, ENSG00000279068, COMMD10,
ENSG00000277941, TMTC4, ZNF264, ENSG00000233825, ENSG00000279306, ENSG00000237879, ENSG00000254979, STEAP4, POLR3C, RHEB, AL020997.2, OSER1-DT, XBP1, MED17, AC145285.3, ST8SIA4, NASP, AC005523.1, NPY4R, CHKB-DT, DSP, DDX60L, AC007663.3, CAPN14, ZSCAN2,
AC110769.2, FAM3D, SYCP2, KTN1-AS1, TCEA1, PYCARD, IP6K1, RAB3D, MAPK7, ANG, TNNC2, ABHD3, CDKN2C, MOCOS, DISC1, LOC101929538, USF3, ENSG00000212127, OPLAH, ACTMAP, ADRM1, TAF1, ENSG00000258754, KIRREL3-AS3, GALNT18,
DCK, HPS6, AL691403.2, ENSG00000279164, ENSG00000229273, GP6, MAP3K10, CNOT8, AC125494.1, GBF1, PTPRN, UTP23, TTC39A, PSMB1, SYN3, HPRT1, RRAS2, UICLM, TPRG1L, RIC3-DT, CYBA, ZNF582-DT, TBCA, AC004854.2, LINC01144,
TMEM175, MNS1, P3H2, TMEM170B, ZMAT1, UBE2Q2P13, RASD1, LINC02577, METAP1D, DAZAP1, KCNH5, NCKAP1L, SPINK2, TXNRD3, EID2B, TSPAN10, AC020659.2, PFDN1, NECTIN1, NECAB3, RNU1-108P, TRIM39, KLF16, ENSG00000266913, ENSG00000278982,
ENSG00000273049, SERHL2, LINC01018, HADHB, LIN7C, CARNMT1, MAPKAPK5, RAB18, DMXL1, ZNF70, PHF7, RBM47, PRRT1, ANXA2, BIN3, BARX1, PLCB2, PMEPA1, ZC3H11A, ANGPTL8, PIMREG, RNU4-77P, CLIP4, PROX1, ST3GAL4,
ENSG00000226856, RBM28, TMCO6, TIMM23, NUDCD3, C2orf92, RPS7P3, ARF5, SCML1, FRS3, IL11, METTL21A, MMP25, KCNIP3, MFN1, AL358613.2, TEX9, NKTR, LINC01215, EHD3, MYBL1, ENSG00000258125, LOC124900192, MAP3K11, ENSG00000224620
